# Thio-THIP

Organism: Homo sapiens
Source: Probes & Drugs

Targets (16):
- GABRA1 (gamma-aminobutyric acid type A receptor subunit alpha1): biochemical pActivity 4.38
- GABRA2 (gamma-aminobutyric acid type A receptor subunit alpha2): biochemical pActivity 4.38
- GABRA3 (gamma-aminobutyric acid type A receptor subunit alpha3): biochemical pActivity 4.38
- GABRA4 (gamma-aminobutyric acid type A receptor subunit alpha4): biochemical pActivity 4.38
- GABRA5 (gamma-aminobutyric acid type A receptor subunit alpha5): biochemical pActivity 4.38
- GABRA6 (gamma-aminobutyric acid type A receptor subunit alpha6): biochemical pActivity 4.38
- GABRB1 (gamma-aminobutyric acid type A receptor subunit beta1): biochemical pActivity 4.38
- GABRB2 (gamma-aminobutyric acid type A receptor subunit beta2): biochemical pActivity 4.38
- GABRB3 (gamma-aminobutyric acid type A receptor subunit beta3): biochemical pActivity 4.38
- GABRD (gamma-aminobutyric acid type A receptor subunit delta): biochemical pActivity 4.38
- GABRE (gamma-aminobutyric acid type A receptor subunit epsilon): biochemical pActivity 4.38
- GABRG1 (gamma-aminobutyric acid type A receptor subunit gamma1): biochemical pActivity 4.38
- GABRG2 (gamma-aminobutyric acid type A receptor subunit gamma2): biochemical pActivity 4.38
- GABRG3 (gamma-aminobutyric acid type A receptor subunit gamma3): biochemical pActivity 4.38
- GABRP (gamma-aminobutyric acid type A receptor subunit pi): biochemical pActivity 4.38
- GABRQ (gamma-aminobutyric acid type A receptor subunit theta): biochemical pActivity 4.38
